microRNA set: STOM
Species: Homo sapiens
Database: miEAA, NPInter mature

microRNAs (32):
hsa-miR-892a, hsa-miR-4318, hsa-miR-208a-3p, hsa-miR-3190-5p, hsa-miR-16-1-3p, hsa-miR-21-3p, hsa-miR-380-3p, hsa-miR-155-3p, hsa-miR-548m, hsa-miR-27a-3p, hsa-miR-216b-5p, hsa-miR-661, hsa-miR-548u, hsa-miR-144-3p, hsa-miR-128-3p, hsa-miR-133b, hsa-miR-1284, hsa-miR-629-3p, hsa-miR-133a-3p, hsa-miR-140-3p, hsa-miR-1278, hsa-miR-922, hsa-miR-3183, hsa-miR-628-3p, hsa-miR-3129-5p,
hsa-miR-208b-3p, hsa-miR-520d-3p, hsa-miR-4278, hsa-miR-219a-2-3p, hsa-miR-27b-3p, hsa-miR-4314, hsa-miR-499a-3p
